Gfi1 (growth factor independent 1 transcription repressor)
Mus musculus, RegNetwork

Targets (21):
- Id2 (inhibitor of DNA binding 2)
- Rela (Rela proto-oncogene, NFKB subunit)
- Ets1 (Ets proto-oncogene 1, transcription factor)
- mmu-miR-196b-5p
- Vdr (vitamin D (1,25-dihydroxyvitamin D3) receptor)
- Bax (BCL2-associated X protein)
- Pmaip1 (phorbol-12-myristate-13-acetate-induced protein 1)
- Pias3 (protein inhibitor of activated STAT 3)
- Chaf1a (chromatin assembly factor 1, subunit A)
- Tcf3 (transcription factor 3)
- Egr2 (early growth response 2)
- Trp53 (transformation related protein 53)
- Pten (phosphatase and tensin homolog)
- Ddb2 (damage specific DNA binding protein 2)
- Cdkn1a (cyclin dependent kinase inhibitor 1A)
- U2af1l4 (U2 small nuclear RNA auxiliary factor 1-like 4)
- Bbc3 (BCL2 binding component 3)
- Cep95 (centrosomal protein 95)
- Jun (Jun proto-oncogene, AP-1 transcription factor subunit)
- mmu-miR-21a-5p
- Spi1 (Spi-1 proto-oncogene)
